ZNF321P (Homo sapiens): relations recorded in curated interaction databases

ZNF321P interacts with AMY1A (BioGRID) [PMID 33961781]; AMY1B (BioGRID) [PMID 33961781]; AMY1C (BioGRID) [PMID 33961781]; BPIFA2 (BioGRID) [PMID 33961781]; CLUH (BioGRID) [PMID 33961781]; PARP2 (IntAct) [PMID 21812934]; PLS1 (BioGRID) [PMID 33961781]; SRPK1 (IntAct) [PMID 23602568]; SRPK2 (IntAct) [PMID 23602568]; ZG16B (BioGRID) [PMID 33961781].